GO0045111 intermediate filament cytoskeleton
Rattus norvegicus, miEAA, miRWalk GO mature

microRNAs (15):
rno-let-7a-5p, rno-let-7b, rno-let-7b-5p, rno-let-7c-5p, rno-let-7d-3p, rno-let-7i, rno-let-7i-5p, rno-miR-129-5p, rno-miR-138-5p, rno-miR-185-5p, rno-miR-223-3p, rno-miR-320-3p, rno-miR-338-3p, rno-miR-382-5p, rno-miR-92a-3p
